CHIC2 (Homo sapiens): relations recorded in MSigDB transcription factor motif sets

CHIC2 has its expression controlled by ATF2; CEBPA; ETS1; ETS2; LEF1; MAF; NFIL3; TEAD1.